stomach pyloric region muscularis
Mus musculus, Alliance of Genome Resources curated wild-type expression

Identifier: EMAPA:17205
Parent terms: is a stomach muscularis externa; part of stomach pyloric region
Aspect: anatomical structure

Genes expressed here (1):
- Acta2 (actin alpha 2, smooth muscle, aorta): (TS25, immunohistochemistry) PMID:26057579
